RP11-352E6.1
Homo sapiens, miEAA, NPInter mature

microRNAs (4):
hsa-miR-146b-5p, hsa-miR-216a-3p, hsa-miR-376a-3p, hsa-miR-376b-3p
